Organism: Mus musculus
Source: miEAA, miRWalk GO mature

microRNAs (20):
- mmu-miR-140-5p
- mmu-let-7b-5p
- mmu-miR-23b-3p
- mmu-miR-17-5p
- mmu-miR-149-5p
- mmu-miR-181b-5p
- mmu-miR-19b-3p
- mmu-miR-136-5p
- mmu-miR-31-5p
- mmu-miR-34b-5p
- mmu-miR-30e-5p
- mmu-miR-541-5p
- mmu-miR-340-5p
- mmu-miR-24-3p
- mmu-miR-27b-3p
- mmu-miR-324-3p
- mmu-miR-101a-3p
- mmu-miR-709
- mmu-miR-7b-5p
- mmu-miR-181a-5p

microRNA set: GO0008637 apoptotic mitochondrial changes
